GO0008641 small protein activating enzyme activity
Mus musculus, miEAA, miRWalk GO mature

microRNAs (3):
- mmu-miR-15a-5p
- mmu-miR-149-5p
- mmu-miR-181a-5p
